cerebrospinal fluid
Homo sapiens, Enrichr library Tissue Protein Expression from ProteomicsDB

Set type: proteins with high abundance in a cell line or tissue by mass spectrometry
Resource: https://www.proteomicsdb.org/

Genes (301):
RALGDS, FSTL4, ICOSLG, SLITRK1, TYRO3, ST6GAL2, NTSR1, SLC1A3, HTR3E, ARL4C, SORCS1, NICOL1, VSTM2B, CIRSR, SCNN1D, ZSCAN20, NLRP7, FBXO8, MEGF9, ZNF750, WFIKKN2, NKX3-1, IFNA10, TMEM266, ICAM5,
FGFR1, CNR1, SEMA6A, PTPRR, SLC28A2, RNF145, C1orf94, MYBL1, DUSP10, BBS1, NPPC, PKIB, DCDC2B, CCN3, SHISA5, POMGNT1, BACH2, P4HA3, SEZ6L, NEBL, FER1L6-AS1, FBXL16, RAPGEF6, EYA2, RFNG,
ABHD14A, HYAL4, IL2RB, OMG, TNFRSF21, PDE6C, NTM, UVSSA, SAT1, CNTNAP4, DNA2, LAYN, NPY, VSTM2A, MDGA1, CDK5RAP1, CCND3, MOG, GADD45B, CCK, TEX26, ADGRF4, AMOT, KIAA0408, HS6ST3,
BMERB1, ZNF182, DNAJC14, CMKLR2, RGMB, JAKMIP1, TNF, GPR156, PCDH9, MMP24, PLD4, ART3, SULF2, NPBWR2, SEZ6, PCDH10, RAB26, RAD54L, EPHA4, JPH3, ZNF695, CD99L2, ADGRL1, MEGF10, SCG3,
ANKRD16, ADAM22, KIAA0319, CALY, PPP2R3C, TYRP1, FAM168B, PRSS38, NPDC1, ZNF347, SPOCK1, COCH, NCKAP5L, GALNT9, NPTX1, F2RL3, MIER2, CSF1, LAMP5, KRT71, RGS8, HRCT1, ITPRIPL1, NRN1, CENPL,
ZNF791, LRFN3, IFT46, C1QL1, FBXL17, CADM2, FGFR2, ZFP82, CNTN5, SCRG1, PRAME, C11orf65, AJAP1, LHFPL3, GPR149, CYP4Z1, OR8I2, GFRA2, BCAN, PCDHGC5, LY6H, ZMYM4, NRXN2, GBA1, RTN4R,
PTPRD, ZNF583, ZNF189, RHEX, HENMT1, PRELID2, MFSD6L, TAS1R1, SYT1, SBK2, SLC39A13, CXCL16, CLSTN3, PGGHG, EPHA5, HS3ST5, NBL1, PCDHA12, DNER, DDX55, SEMA3G, RPH3A, GDF9, CCDC24, GABRA2,
TH, C11orf71, SULT6B1, SLC25A34, TBX21, PRRG1, ADGRL3, SNURFL, SHPRH, PPP1R42, DUSP1, ZNF726P1, CSPG5, NELL2, CBLN4, THRB, ADGRB2, IFI27L2, ZXDC, VOPP1, ABHD12B, CYP7A1, CAPSL, NPTXR, CACNA1E,
EFNA3, C11orf40, MAGEA1, MID2, NTRK2, SYT13, PENK, IGLON5, GCNT2, SMOX, ASB1, CDH8, TCEAL7, TAFA2, ETV5, CABP4, GPR132, KCND1, CELSR2, LRRN1, RAI1, ETV4, PIBF1, TRIM50, CEP57,
LRRC4B, PCDH11Y, GALNT13, MTLN, MARCHF10, CDYL2, TFPI2, ZNF197, ZNF232, SCN3B, OR10G6, SCG5, PRELID3B, NRXN1, USHBP1, MRGPRG, KCNJ5, CHST15, CTSO, NRXN3, PCDH19, PTPRN2, SERF1A, ZNF609, PDGFB,
TMEM106C, SIGLEC15, SERTAD4, TTLL5, LAMB4, LYNX1, CNTN2, OPCML, PCDH17, LRRTM2, PRRT3, GPR37, SUSD5, RAD51D, VGF, SEMA3C, TTLL1, TMEM218, GFAP, LINGO1, SIGLEC14, KCNA10, IGSF21, CDKN3, ISL1,
TUBE1, IRX3, ZNF839, HBEGF, ISM1, RBL1, RELN, SLC30A8, PTPRN, PIP5KL1, ZBED11, EPHA7, FEM1C, NTNG1, LRP11, CACNA2D3, NCAM2, RUNDC3A, DKK3, ANKRD9, CATSPER3, SLC10A7, ZNF780A, NOXA1, GRIA4,
SLC4A10
